Organism: Homo sapiens
Source: DGIdb

Targets (5):
- FGA (fibrinogen alpha chain): PharmGKB
- FGB (fibrinogen beta chain): PharmGKB
- FGG (fibrinogen gamma chain): PharmGKB
- ITGA2B (integrin subunit alpha 2b): inhibitor; ChEMBL, PharmGKB, TdgClinicalTrial
- ITGB3 (integrin subunit beta 3): inhibitor; ChEMBL, PharmGKB, TEND, TdgClinicalTrial

Compound: EPTIFIBATIDE
